Organism: Schizosaccharomyces pombe
Source: PomBase single-locus phenotype annotations

Genes whose perturbation gives this phenotype (1):
- map1 (DNA-binding transcription factor, MADS-box Map1): map1+ (wild_type, Overexpression, transcript expression level) PMID:8668157

Phenotype: increased RNA level during nitrogen starvation in h+ cells
A cell phenotype in which the amount of RNA measured in a cell of the h+ mating type when the cell is subject to nitrogen starvation is higher than normal. Total RNA or a specific RNA may be affected.
Identifier: FYPO:0004178
Synonyms: increased RNA level during nitrogen depletion in h+ cells; increased RNA level during nitrogen deprivation in h+ cells; increased transcript level during nitrogen starvation in h+ cells
Parent terms: is a increased RNA level during nitrogen starvation
